# PMC7822898 F6

Organism: Homo sapiens
Source: Enrichr library PFOCR Pathways 2023
Set type: genes read from a pathway figure of a published paper
Resource: https://pfocr.wikipathways.org/

Genes (11):
- AKT2 (AKT serine/threonine kinase 2)
- ATG7 (autophagy related 7)
- BCL2 (BCL2 apoptosis regulator)
- BCL7C (BAF chromatin remodeling complex subunit BCL7C)
- EIF4E (eukaryotic translation initiation factor 4E)
- MTOR (mechanistic target of rapamycin kinase)
- NFKBIA (NFKB inhibitor alpha)
- SETDB1 (SET domain bifurcated histone lysine methyltransferase 1)
- SOX2 (SRY-box transcription factor 2)
- STAT3 (signal transducer and activator of transcription 3)
- TP53 (tumor protein p53)

Study: PMC7822898
